GO term: positive regulation of gene expression via chromosomal CpG island demethylation
Species: Macaca mulatta
Database: Gene Ontology annotations
Description: An epigenetic gene regulation mechanism that positively regulates gene expression by demethylation of cytosine residues in chromosomal CpG islands. CpG islands are genomic regions that contain a high frequency of the CG dinucleotide and are often associated with the transcription start site of genes.
Identifier: GO:0044029
Synonyms: DNA hypomethylation of CpG island; hypomethylation of CpG island; positive regulation of gene expression via chromosomal CpG dinucleotide demethylation
Parent terms: is a transcription initiation-coupled chromatin remodeling
Aspect: biological process
Evidence codes: IEA electronic annotation

Genes annotated directly: involved in, IEA (7):
AICDA, APEX1, APOBEC2, EGR1, OGG1, TET1, TET2
